Set: pth
Organism: Homo sapiens
Source: Harmonizome dataset GeneRIF Biological Term Annotations
Set type: biological term
Association: gene-biological term associations from literature-supported statements describing functions of genes
Measurement: association by literature curation
parathyroid hormone. The protein encoded by this gene is a hormone secreted by parathyroid cells. This hormone elevates blood Ca2+ level by dissolving the salts in bone and preventing their renal excretion. Defects in this gene are a cause of familial isolated hypoparathyroidism (FIH). [provided by RefSeq, Jul 2008] (NCBI Entrez Gene Database, 5741)

Genes (50):
- ELF4 (E74 like ETS transcription factor 4)
- MAB21L1 (mab-21 like 1)
- HNRNPD (heterogeneous nuclear ribonucleoprotein D)
- ARRB2 (arrestin beta 2)
- IBSP (integrin binding sialoprotein)
- NHERF1 (NHERF family PDZ scaffold protein 1)
- SLC4A4 (solute carrier family 4 member 4)
- PRKACA (protein kinase cAMP-activated catalytic subunit alpha)
- TNFRSF11B (TNF receptor superfamily member 11b)
- MMP13 (matrix metallopeptidase 13)
- MMP14 (matrix metallopeptidase 14)
- POSTN (periostin)
- NOS3 (nitric oxide synthase 3)
- ABCB1 (ATP binding cassette subfamily B member 1)
- GCM2 (GCM transcription factor 2)
- TNF (tumor necrosis factor)
- GC (GC vitamin D binding protein)
- PTHLH (parathyroid hormone like hormone)
- PTH (parathyroid hormone)
- ATP2C1 (ATPase secretory pathway Ca2+ transporting 1)
- CASR (calcium sensing receptor)
- TSPO (translocator protein)
- IL1B (interleukin 1 beta)
- TGFBR2 (transforming growth factor beta receptor 2)
- KL (klotho)
- ANKH (ANKH inorganic pyrophosphate transport regulator)
- NFYA (nuclear transcription factor Y subunit alpha)
- IGF1 (insulin like growth factor 1)
- FGF2 (fibroblast growth factor 2)
- IL21R (interleukin 21 receptor)
- AKT1 (AKT serine/threonine kinase 1)
- LRP6 (LDL receptor related protein 6)
- TNFSF11 (TNF superfamily member 11)
- PPP3CB (protein phosphatase 3 catalytic subunit beta)
- BMP4 (bone morphogenetic protein 4)
- HNF1B (HNF1 homeobox B)
- ANGPT1 (angiopoietin 1)
- PTH1R (parathyroid hormone 1 receptor)
- CYP2C9 (cytochrome P450 family 2 subfamily C member 9)
- CYP2C19 (cytochrome P450 family 2 subfamily C member 19)
- KHSRP (KH-type splicing regulatory protein)
- FGF23 (fibroblast growth factor 23)
- SLC34A1 (solute carrier family 34 member 1)
- VDR (vitamin D receptor)
- PTH2R (parathyroid hormone 2 receptor)
- BAD (BCL2 associated agonist of cell death)
- ACE (angiotensin I converting enzyme)
- MAPK8 (mitogen-activated protein kinase 8)
- BMP6 (bone morphogenetic protein 6)
- PRKCB (protein kinase C beta)
